neutrophil degranulation
Homo sapiens, Gene Ontology annotations

The regulated exocytosis of secretory granules containing preformed mediators such as proteases, lipases, and inflammatory mediators by a neutrophil.

Identifier: GO:0043312
Synonyms: neutrophil granule exocytosis
Parent terms: is a leukocyte degranulation; part of neutrophil activation involved in immune response; part of neutrophil mediated immunity
Aspect: biological process
Evidence codes: IDA direct assay; IEP expression pattern; IMP mutant phenotype; ISS sequence or structural similarity

Genes annotated directly (4):
- VAMP7 (vesicle associated membrane protein 7): involved in, IMP PMID:16677249; ISS PMID:14993220
- STXBP3 (syntaxin binding protein 3): involved in, IEP PMID:18588921
- STXBP2 (syntaxin binding protein 2): involved in, IEP PMID:18588921
- ANXA3 (annexin A3): involved in, IDA PMID:9550422

Shown not to apply (2):
- VAMP2 (vesicle associated membrane protein 2): involved in, IMP PMID:16677249
- VAMP8 (vesicle associated membrane protein 8): involved in, IMP PMID:16677249
